ZNF544 human tf ARCHS4 coexpression
Homo sapiens, Enrichr library ARCHS4 TFs Coexp

Set type: genes whose expression correlates most with the named gene across public RNA-seq samples
Resource: http://amp.pharm.mssm.edu/archs4

Genes (299):
ABC7-42404400C24.1, ABRAXAS1, AC012454.4, AC083899.1, AC110926.4, AC156455.2, ACOT11, ADAMTSL3, AEBP2, AFG2A, AL049794.1, AL365202.1, ALG14, AMD1P4, ANKRD62, AP006285.1, AP006285.2, AP1S3, AP4S1, ARL17B, ASB18, ASB3, ATP1A4, ATP8B3, BBS4,
BCAS4, BNIP3P28, C15orf40, C1orf167, C2orf81, C2orf92, C5AR2, C6orf141, C9orf85, CA5A, CASP16P, CATSPERB, CATSPERG, CCDC150, CCDC38, CCDC66, CCDC90B, CCNB3P1, CDC7, CDKL5, CEACAM22P, CENATAC, CENPK, CFAP92, CFAP97D1,
CH17-472G23.2, CHAF1B, CHEK1, CHEK2, CHRNA7, CMB9-22P13.1, CMC2, CNKSR3, CNPY2, CRIPTO3, CSRP2, CTB-2L9.1, CTC-281F24.3, CTD-2245F17.3, CTD-2521M24.4, CYB5R5, CYSLTR1, DMAC2L, DNA2, DNMT3A, DOCK8-AS1, DPPA4, EFCAB11, EFCAB5, EIF4E,
EIF5AL1, ETNK1, EXOSC6, F2RL3, FAAP24, FAM177A1, FAM221A, FBXL18, FBXO48, FBXW12, FTO, FZD3, GABPB2, GEMIN6, GFOD2, GJC1, GLB1L3, GOSR1, GPR82, GRM6, GSTO2, GTF2IP7, GTF2IRD2, HAP1, HCAR1,
HELB, HINFP, HNRNPH1, HYKK, HYPK, IFT22, INO80C, INPP5B, INTU, IZUMO1, IZUMO2, KB-1980E6.2, KCNG4, KCTD19, KIF6, KIR3DX1, LCTL, LINC02210, LRMDA, LSM12, LYPD5, LYRM4, MAPKAPK5, MARVELD3, MAS1,
MCF2L2, MDS2, MEIOC, METTL21A, METTL2B, METTL6, MGAT4C, MKRN9P, MMS22L, MORN3, MPLKIP, MPV17L, MRPL42, MRPS17, MSH5, MTND4P30, MYL10, MYO15A, N4BP2L2, NANOG, NOL9, NPFFR1, NUP155, OLA1P3, OPA3,
OR7D2, P2RX5-TAX1BP3, PAAF1, PCBD2, PCDHA9, PCDHB1, PCDHB13, PCDHGA8, PDCD6IPP2, PDE11A, PDE4C, PDZD7, PEX26, PGBD4, PHAX, PKD1L2, POLR3K, POU5F2, PRR23C, PRSS27, PTGES3L, PTGR2, RIMKLB, RNFT2, RP11-1016B18.1,
RP11-1023L17.1, RP11-15G8.1, RP11-270M14.1, RP11-286N22.8, RP11-2I17.1, RP11-307A17.2, RP11-345J4.5, RP11-390M11.1, RP11-483G21.3, RP11-551L14.4, RP11-566K19.12, RP11-570L14.1, RP11-586D19.1, RP11-646I6.3, RP11-791G16.2, RP1L1, RP5-1000K24.2, RPAIN, RPL12P38, RPSAP51, SACK1F, SCLY, SERF1A, SFXN2, SH2D3A,
SHE, SLC25A16, SLC27A5, SLC30A2, SLC35E3, SLC60A2, SLC9A4, SLIRP-OT1, SMAD2, SMN1, SNRPD1, SPACA6, SPRYD4, SUGT1, SUZ12P1, TCTN2, TLCD2, TMC7, TMEM105, TMEM170A, TMEM192, TMEM213, TMEM68, TOR1AIP2, TPTE2P2,
TRIM73, TSLIG1, TSLIG3C, TSPAN10, TTI1, UBXN2A, USHBP1, WDPCP, WDR12, WDR73, WDR97, WTIP, XKR5, XKR9, XPNPEP3, YWHAQP5, ZBTB25, ZBTB8A, ZBTB8B, ZDHHC15, ZFP42, ZNF101, ZNF121, ZNF141, ZNF264,
ZNF268, ZNF273, ZNF283, ZNF320, ZNF347, ZNF37BP, ZNF382, ZNF383, ZNF396, ZNF426, ZNF431, ZNF445, ZNF506, ZNF551, ZNF556, ZNF562, ZNF567, ZNF568, ZNF583, ZNF587, ZNF611, ZNF626, ZNF665, ZNF674, ZNF675,
ZNF677, ZNF70, ZNF713, ZNF714, ZNF716, ZNF726, ZNF766, ZNF774, ZNF785, ZNF788P, ZNF791, ZNF793, ZNF8, ZNF813, ZNF814, ZNF829, ZNF843, ZNF850, ZNF891, ZNF90, ZNF969P, ZNF99, ZNHIT3, ZYG11A
